Relations of Homo sapiens SART3 in curated interaction databases, through Pathway Commons

SART3 interacts with ACAD11 (IntAct/BioGRID) [PMID 28514442, 33961781]; ACE2 (BioGRID) [PMID 36057605]; ACOT7 (BioGRID) [PMID 35008187]; ACTC1 (BioGRID) [PMID 30890647]; ADARB1 (BioGRID) [PMID 32433965]; AGMAT (BioGRID) [PMID 22939629]; AGO1 (IntAct/BioGRID) [PMID 17932509]; AGO2 (IntAct) [PMID 17932509]; AGO4 (BioGRID) [PMID 33961781]; ALYREF (IntAct/BioGRID) [PMID 27173435]; AMOT (BioGRID) [PMID 24984263]; APBB1 (BioGRID) [PMID 25342469]; APEX1 (BioGRID) [PMID 28986522]; AR (BioGRID/HPRD) [PMID 15031286, 35785414]; ARHGEF10 (BioGRID) [PMID 22863883]; ARIH2 (BioGRID) [PMID 31253590]; ATP1A1 (BioGRID) [PMID 35681168]; AURKA (BioGRID) [PMID 32989298]; AURKB (BioGRID) [PMID 31586073]; BAP1 (BioGRID) [PMID 35446349]; BCLAF1 (BioGRID) [PMID 24984263]; BIRC3 (BioGRID) [PMID 30948266]; BMI1 (BioGRID) [PMID 24457600]; BRCA1 (BioGRID) [PMID 26831064]; BRD4 (BioGRID) [PMID 32416067].
SART3 interacts with BRIX1 (IntAct/BioGRID) [PMID 28514442, 33961781]; C6 (BioGRID) [PMID 21988832]; CAND1 (IntAct/BioGRID) [PMID 21145461]; CAST (BioGRID) [PMID 22863883]; CCNF (BioGRID) [PMID 33729478, 36114006]; CD2BP2 (BioGRID) [PMID 35831314]; CDK2 (BioGRID) [PMID 21319273]; CDK9 (BioGRID) [PMID 17643375]; CDKN2AIP (IntAct/BioGRID) [PMID 28514442]; CENATAC (IntAct/BioGRID) [PMID 26186194, 28514442]; CENPU (IntAct/BioGRID) [PMID 19615732]; CFAP20 (IntAct/BioGRID) [PMID 27173435]; CFDP1 (BioGRID) [PMID 35831314]; CLTA (BioGRID) [PMID 35271311]; CMSS1 (IntAct/BioGRID) [PMID 19615732]; COIL (IntAct/BioGRID/HPRD) [PMID 16713569, 33961781, 34079125]; COPS5 (BioGRID) [PMID 22863883]; CSNK2A1 (BioGRID) [PMID 35271311]; CSNK2A2 (BioGRID) [PMID 35271311]; CTBP1 (BioGRID) [PMID 34133714]; CTTN (BioGRID) [PMID 22939629]; CUL3 (IntAct/BioGRID) [PMID 21145461]; CUL4B (IntAct/BioGRID) [PMID 21145461]; DCPS (BioGRID) [PMID 29478914]; DDX21 (BioGRID) [PMID 33961781].
SART3 interacts with DDX24 (IntAct/BioGRID) [PMID 28514442, 33961781]; DDX31 (IntAct/BioGRID) [PMID 28514442, 33961781]; DDX47 (IntAct/BioGRID) [PMID 19615732]; DHX30 (IntAct/BioGRID) [PMID 28514442]; DHX57 (IntAct/BioGRID) [PMID 28514442]; DHX9 (BioGRID) [PMID 24984263]; DNAJA1 (BioGRID) [PMID 35271311]; DNAJC17 (BioGRID) [PMID 33957083]; DNAJC9 (BioGRID) [PMID 26344197]; DSG2 (BioGRID) [PMID 24984263]; DUSP5 (BioGRID) [PMID 28675297]; ECD (BioGRID) [PMID 28561026]; EFTUD2 (BioGRID) [PMID 28515276, 35831314]; EIF3A (BioGRID) [PMID 35831314]; EIF3C (BioGRID) [PMID 35831314]; EIF3D (BioGRID) [PMID 35831314]; EIF3H (BioGRID) [PMID 35831314]; EIF3L (BioGRID) [PMID 35831314]; EIF3M (BioGRID) [PMID 35831314]; ELAVL4 (IntAct/BioGRID) [PMID 28514442, 33961781]; EP300 (BioGRID) [PMID 33742100]; ESR1 (IntAct/BioGRID) [PMID 23403292, 31527615, 33731348]; ESR2 (IntAct/BioGRID) [PMID 25604459, 29509190]; FAM168A (BioGRID) [PMID 33961781]; FCF1 (IntAct/BioGRID) [PMID 28514442].
SART3 interacts with FKBP15 (BioGRID) [PMID 35831314]; FOXQ1 (IntAct/BioGRID) [PMID 25609649]; FRG1 (IntAct/BioGRID) [PMID 19615732]; FTSJ3 (IntAct/BioGRID) [PMID 28514442, 33961781]; FZR1 (BioGRID) [PMID 33306668]; GLDC (BioGRID) [PMID 34244482]; GRB10 (IntAct/BioGRID) [PMID 31980649]; GTF2E2 (BioGRID) [PMID 26344197]; GTPBP4 (IntAct/BioGRID) [PMID 28514442, 33961781]; H2AC11 (IntAct/BioGRID) [PMID 28514442, 33961781]; H2AC13 (IntAct/BioGRID) [PMID 28514442, 33961781]; H2AC15 (IntAct/BioGRID) [PMID 28514442, 33961781]; H2AC16 (IntAct/BioGRID) [PMID 28514442, 33961781]; H2AC17 (IntAct/BioGRID) [PMID 28514442, 33961781]; H2AC20 (BioGRID) [PMID 24526689]; H2AC4 (BioGRID) [PMID 27248496, 33961781]; H2AC8 (BioGRID) [PMID 27248496, 33961781]; H2BC21 (BioGRID) [PMID 24526689]; HDLBP (BioGRID) [PMID 36244648]; HEXIM1 (BioGRID) [PMID 29845934]; HIF1A (BioGRID) [PMID 24984263]; HIF1AN (IntAct) [PMID 29426014]; HNF4A (BIND) [PMID 14988562]; HNRNPK (BioGRID) [PMID 22939629]; HNRNPU (BioGRID) [PMID 33961781, 35271311].
SART3 interacts with HP1BP3 (IntAct/BioGRID) [PMID 28514442, 33961781]; IARS1 (BioGRID) [PMID 24984263]; ICAM1 (BioGRID) [PMID 23463506]; IFI16 (BioGRID) [PMID 25693804]; IGSF8 (BioGRID) [PMID 23463506]; ITFG1 (BioGRID) [PMID 25437307]; JUN (IntAct) [PMID 25609649]; KIF14 (BioGRID) [PMID 31586073]; KPNA2 (BioGRID) [PMID 21988832, 27060135, 33961781]; LARP1 (IntAct/BioGRID) [PMID 28514442]; LARP7 (IntAct/BioGRID) [PMID 18281698, 26725010, 28514442, 29845934, 33961781]; LRPPRC (BioGRID) [PMID 24984263]; LRRK2 (IntAct) [PMID 31046837]; LSM2 (IntAct/BioGRID) [PMID 19615732, 28514442, 29395067, 33961781]; LSM3 (IntAct/BioGRID) [PMID 28514442, 33961781]; LSM4 (IntAct/BioGRID) [PMID 19615732, 27173435, 28514442, 29395067, 33961781]; LSM5 (IntAct/BioGRID) [PMID 28514442, 33961781]; LSM6 (IntAct/BioGRID) [PMID 19615732, 27173435, 28514442, 33961781]; LSM7 (IntAct/BioGRID) [PMID 15452143, 19615732, 33961781]; LSM8 (IntAct/BioGRID) [PMID 19615732, 27173435, 28514442, 33961781]; MAD2L1 (BioGRID) [PMID 33961781]; MAFB (BioGRID) [PMID 31822558]; MEGF10 (IntAct/HPRD) [PMID 12421765, 14681467]; MEPCE (IntAct/BioGRID) [PMID 17643375, 19615732, 24778252, 28514442, 29845934, 33961781]; MIR1-1 (BioGRID) [PMID 28431233].
SART3 interacts with MIR128-2 (BioGRID) [PMID 28431233]; MIR143 (BioGRID) [PMID 28431233]; MIR18A (BioGRID) [PMID 28431233]; MIR18B (BioGRID) [PMID 28431233]; MIR19B2 (BioGRID) [PMID 28431233]; MIR200B (BioGRID) [PMID 28431233]; MIR200C (BioGRID) [PMID 28431233]; MIR221 (BioGRID) [PMID 28431233]; MIR34A (BioGRID) [PMID 28431233]; MIR34B (BioGRID) [PMID 28431233]; MIR7-3 (BioGRID) [PMID 28431233]; MIRLET7C (BioGRID) [PMID 28431233]; MIRLET7D (BioGRID) [PMID 28431233]; MIRLET7E (BioGRID) [PMID 28431233]; MIRLET7F1 (BioGRID) [PMID 28431233]; MOB3C (BioGRID) [PMID 37536630]; MPHOSPH10 (IntAct/BioGRID) [PMID 28514442]; MYC (BioGRID) [PMID 29467282, 35013218]; MYCN (BioGRID) [PMID 35013218]; NAA40 (BioGRID) [PMID 33916271]; NEFM (BioGRID) [PMID 24984263]; NEPRO (IntAct/BioGRID) [PMID 19615732]; NOC4L (IntAct/BioGRID) [PMID 28514442, 33961781]; NOL12 (IntAct/BioGRID) [PMID 28514442]; NOP2 (IntAct/BioGRID) [PMID 28514442].
SART3 interacts with NRBP1 (BioGRID) [PMID 22863883]; NSA2 (IntAct/BioGRID) [PMID 28514442, 33961781]; NTRK1 (BioGRID) [PMID 25921289]; NUP160 (BioGRID) [PMID 24984263]; NUP50 (BioGRID) [PMID 22863883]; OASL (IntAct/BioGRID) [PMID 30833792]; OLA1 (IntAct/BioGRID) [PMID 27173435]; ONECUT1 (BIND) [PMID 14988562]; PALM2AKAP2 (BioGRID) [PMID 22863883]; PDIA6 (IntAct/BioGRID) [PMID 30021884]; PML (BioGRID) [PMID 34795231]; POLH (BioGRID) [PMID 29590477]; POLR2H (BioGRID) [PMID 22863883]; POP1 (IntAct/BioGRID) [PMID 28514442]; POP7 (IntAct/BioGRID) [PMID 22863883, 28514442]; PPAN (IntAct/BioGRID) [PMID 28514442]; PPIG (BioGRID) [PMID 35831314]; PPIH (IntAct/BioGRID) [PMID 19615732, 27173435, 35831314]; PRKN (BioGRID) [PMID 35509820]; PRPF3 (IntAct/BioGRID/HPRD) [PMID 15452143, 19615732, 20595234, 27173435, 28514442, 33961781]; PRPF31 (IntAct/BioGRID) [PMID 19615732, 28088760, 28514442, 33961781, 35831314]; PRPF4 (IntAct/BioGRID) [PMID 15452143, 19615732, 26496610, 27173435, 28514442, 33961781 and 1 more]; PRPF8 (BioGRID) [PMID 22939629, 28515276, 35831314]; PSMA3 (BioGRID) [PMID 22863883]; PSMA5 (BioGRID) [PMID 22863883].
SART3 interacts with PSMB3 (BioGRID) [PMID 22863883]; PSME4 (BioGRID) [PMID 22863883]; PYHIN1 (BioGRID) [PMID 28077445]; RAB1A (BioGRID) [PMID 24984263]; RAD18 (BioGRID) [PMID 29590477]; RAF1 (BioGRID) [PMID 36244648]; RBM28 (IntAct/BioGRID) [PMID 28514442, 33961781]; RBMS2 (BioGRID) [PMID 33961781]; RBMS3 (IntAct/BioGRID) [PMID 26186194, 28514442, 33961781]; RBPJ (IntAct/BioGRID) [PMID 25609649]; RC3H1 (BioGRID) [PMID 30209976, 32460013]; RCHY1 (BioGRID) [PMID 34091597]; RECQL4 (BioGRID) [PMID 29229926]; RICTOR (BioGRID) [PMID 35973513]; RIOK1 (BioGRID) [PMID 21081503]; RNF113A (BioGRID) [PMID 35819319]; RNF126 (BioGRID) [PMID 26508657]; RNF2 (BioGRID) [PMID 24457600]; RNPS1 (IntAct/BioGRID/HPRD) [PMID 11477570, 27990632]; RPF1 (IntAct/BioGRID) [PMID 28514442, 33961781]; RPF2 (IntAct/BioGRID) [PMID 19615732]; RPL10A (IntAct/BioGRID) [PMID 28514442]; RPL13 (IntAct/BioGRID) [PMID 28514442]; RPL13A (IntAct/BioGRID) [PMID 28514442, 33961781]; RPL17 (IntAct/BioGRID) [PMID 28514442, 33961781].
SART3 interacts with RPL18 (BioGRID) [PMID 33961781]; RPL19 (IntAct/BioGRID) [PMID 28514442, 33961781]; RPL26L1 (IntAct/BioGRID) [PMID 27173435, 28514442, 33961781]; RPL27 (IntAct/BioGRID) [PMID 28514442]; RPL3 (IntAct/BioGRID) [PMID 28514442]; RPL32 (IntAct/BioGRID) [PMID 27173435]; RPL37A (IntAct/BioGRID) [PMID 28514442, 33961781]; RPL4 (IntAct/BioGRID) [PMID 28514442]; RPL6 (IntAct/BioGRID) [PMID 28514442]; RPL7A (IntAct/BioGRID) [PMID 28514442, 33961781]; RPL7L1 (IntAct/BioGRID) [PMID 28514442]; RPLP2 (IntAct/BioGRID) [PMID 28514442, 33961781]; RPS15 (IntAct/BioGRID) [PMID 28514442, 33961781]; RPS26P11 (IntAct/BioGRID) [PMID 28514442, 33961781]; RPS3 (IntAct/BioGRID) [PMID 28514442]; RPS3A (IntAct/BioGRID) [PMID 28514442]; RPS8 (IntAct/BioGRID) [PMID 28514442, 33961781]; RRP12 (IntAct/BioGRID) [PMID 28514442]; RRP15 (IntAct/BioGRID) [PMID 19615732]; RRP1B (IntAct/BioGRID) [PMID 28514442, 33961781]; RUFY1 (BioGRID) [PMID 22863883]; SCARNA22 (BioGRID) [PMID 22751105]; SF3B1 (BioGRID) [PMID 24984263]; SIRT6 (BioGRID) [PMID 24169447, 34244565]; SIRT7 (BioGRID) [PMID 22586326].
SART3 interacts with SNCA (IntAct/BioGRID) [PMID 31980649, 36634849]; SNRNP200 (BioGRID) [PMID 35831314]; SNRPA (BioGRID) [PMID 35271311]; SNRPB (IntAct/BioGRID) [PMID 17353931, 33961781, 35271311]; SNRPB2 (BioGRID) [PMID 35271311]; SNRPD2 (IntAct/BioGRID) [PMID 28514442, 35271311]; SNRPD3 (BioGRID) [PMID 33961781]; SNRPE (IntAct/BioGRID) [PMID 28514442, 33961781]; SNRPF (IntAct/BioGRID) [PMID 28514442, 33961781, 35271311]; SNRPG (BioGRID) [PMID 28514442, 33961781]; SNRPGP15 (IntAct) [PMID 28514442]; SNRPN (IntAct/BioGRID) [PMID 28514442, 33961781]; SNU13 (BioGRID) [PMID 33961781]; SOX2 (IntAct/BioGRID) [PMID 23667531, 34732716]; SPTY2D1 (IntAct/BioGRID) [PMID 28514442, 33961781]; SRBD1 (IntAct/BioGRID) [PMID 19615732]; SRP19 (BioGRID) [PMID 35831314]; SRP9 (BioGRID) [PMID 35271311]; SSB (BioGRID) [PMID 33961781, 35271311]; STIP1 (BioGRID) [PMID 33239621]; SYK (IntAct/BioGRID) [PMID 32707033]; THRAP3 (BioGRID) [PMID 24984263]; TIPARP (BioGRID) [PMID 35439318]; TNIP2 (BioGRID) [PMID 27609421]; TOE1 (IntAct/BioGRID) [PMID 28514442, 33961781].
SART3 interacts with TPR (BioGRID) [PMID 22939629]; TPT1 (BioGRID) [PMID 28846114]; TRIM25 (BioGRID) [PMID 29117863]; TRIM28 (BioGRID) [PMID 29955894]; TRIM50 (BioGRID) [PMID 28431233]; TRIM67 (BioGRID) [PMID 36215168]; TUT1 (IntAct/BioGRID) [PMID 19615732, 28514442, 32839293, 33961781]; TXNIP (BioGRID) [PMID 29378950]; UBC (BioGRID) [PMID 24984263]; UBR4 (BioGRID) [PMID 26344197]; USP15 (IntAct/BioGRID) [PMID 19615732, 24526689, 24984263, 27060135, 27255711, 28088760 and 6 more]; USP39 (BioGRID) [PMID 19615732]; USP4 (BioGRID) [PMID 19615732, 20595234, 23022198, 27060135, 27990632, 28088760 and 2 more]; VARS1 (BioGRID) [PMID 24984263]; VCAM1 (IntAct) [PMID 22623428]; VIRMA (BioGRID) [PMID 29507755]; WDR5 (BioGRID) [PMID 33022573]; WWP2 (BioGRID) [PMID 31048545, 33961781]; XRCC6 (BioGRID) [PMID 30585729]; YBX1 (IntAct/BioGRID) [PMID 28514442, 33961781]; YBX3 (IntAct/BioGRID) [PMID 28514442, 33961781]; ZDHHC5 (IntAct) [PMID 31402609]; ZGPAT (BioGRID) [PMID 28878014, 33961781]; ZNF169 (IntAct/BioGRID) [PMID 28514442, 33961781]; ZNF48 (IntAct/BioGRID) [PMID 28514442].
SART3 interacts with ZNF547 (BioGRID) [PMID 33961781]; ZNF574 (IntAct/BioGRID) [PMID 28514442, 33961781]; ZNF589 (IntAct/BioGRID) [PMID 28514442]; ZNF620 (IntAct/BioGRID) [PMID 32296183]; ZNF71 (IntAct/BioGRID) [PMID 32296183]; ZNF746 (BioGRID) [PMID 25315684]; ZNF845 (IntAct/BioGRID) [PMID 28514442]; ZNHIT2 (BioGRID) [PMID 28561026]; ZRANB1 (BioGRID) [PMID 35944360]; ZSCAN21 (IntAct/BioGRID) [PMID 28514442, 33961781]; ZSCAN25 (IntAct/BioGRID) [PMID 28514442].